Gene set: Aarskog syndrome
Species: Homo sapiens
Database: Enrichr library DisGeNET
Set type: genes associated with a disease
Resource: https://www.disgenet.org

Genes (13):
- ATR (ATR checkpoint kinase)
- CEP63 (centrosomal protein 63)
- PLEK (pleckstrin)
- ARHGEF2 (Rho/Rac guanine nucleotide exchange factor 2)
- SLC2A4RG (SLC2A4 regulator)
- CPAP (centrosome assembly and centriole elongation protein)
- SOS1 (SOS Ras/Rac guanine nucleotide exchange factor 1)
- GLI3 (GLI family zinc finger 3)
- FGD1 (FYVE, RhoGEF and PH domain containing 1)
- ROR2 (ROR family WNT receptor 2)
- RASGRF1 (Ras protein specific guanine nucleotide releasing factor 1)
- PRICKLE1 (prickle planar cell polarity protein 1)
- CDC42 (cell division cycle 42)
